Fanconi anemia complementation group W
Xenopus laevis, Alliance of Genome Resources disease annotations

A Fanconi anemia that has material basis in compound heterozygous mutation in the RFWD3 gene on chromosome 16q23.

Identifier: DOID:0060978
Synonyms: FANCW; RFWD3-RELATED CONDITION
Parent terms: is a autosomal recessive disease; is a Fanconi anemia
Evidence codes: IEA electronic annotation

Associated genes (2):
- rfwd3.L (ring finger and WD repeat domain 3 L homeolog): implicated via orthology, IEA based on RFWD3 (Hsa)
- rfwd3.S (ring finger and WD repeat domain 3 S homeolog): implicated via orthology, IEA based on RFWD3 (Hsa)
